Organism: Mus musculus
Source: miEAA, GO Annotations indirect mature

microRNAs (302):
mmu-miR-3073a-5p mmu-miR-1970 mmu-miR-687 mmu-miR-1958 mmu-miR-125a-3p mmu-miR-328-3p mmu-miR-466h-5p mmu-miR-144-3p mmu-miR-130a-3p mmu-miR-195a-5p mmu-miR-466f-3p mmu-miR-320-3p mmu-miR-876-5p mmu-miR-19b-3p mmu-miR-503-5p mmu-miR-150-5p mmu-miR-302a-3p mmu-miR-3106-5p mmu-miR-3064-5p mmu-miR-466i-5p mmu-miR-669n mmu-miR-1964-5p mmu-miR-1906 mmu-miR-146a-5p mmu-miR-431-5p
mmu-miR-466n-5p mmu-miR-5127 mmu-miR-744-5p mmu-miR-684 mmu-miR-295-3p mmu-let-7b-5p mmu-miR-3100-3p mmu-miR-124-3p mmu-miR-128-3p mmu-miR-301b-3p mmu-miR-3066-5p mmu-miR-137-3p mmu-miR-200c-3p mmu-miR-1195 mmu-miR-466e-5p mmu-miR-294-5p mmu-miR-466l-3p mmu-miR-5135 mmu-miR-690 mmu-miR-875-5p mmu-miR-7013-3p mmu-miR-22-3p mmu-miR-7026-5p mmu-miR-466d-5p mmu-miR-205-5p
mmu-miR-1264-3p mmu-miR-1b-5p mmu-miR-342-3p mmu-miR-101a-3p mmu-miR-29b-3p mmu-miR-223-3p mmu-miR-488-3p mmu-miR-30e-5p mmu-miR-471-3p mmu-miR-1a-3p mmu-let-7e-5p mmu-miR-410-3p mmu-miR-1931 mmu-miR-362-3p mmu-miR-466p-5p mmu-miR-302d-3p mmu-miR-322-5p mmu-miR-1907 mmu-miR-5110 mmu-miR-9-5p mmu-miR-539-5p mmu-miR-124-5p mmu-miR-694 mmu-miR-126a-5p mmu-miR-211-5p
mmu-miR-181a-5p mmu-miR-762 mmu-miR-292a-5p mmu-miR-34b-3p mmu-miR-467f mmu-miR-425-5p mmu-miR-302b-3p mmu-miR-669e-5p mmu-miR-10a-5p mmu-miR-451a mmu-miR-184-3p mmu-miR-466l-5p mmu-miR-486b-5p mmu-miR-1894-5p mmu-miR-669b-5p mmu-let-7c-5p mmu-miR-344e-3p mmu-miR-17-5p mmu-miR-3473b mmu-miR-148a-3p mmu-miR-686 mmu-miR-3092-3p mmu-let-7i-5p mmu-miR-105 mmu-miR-759
mmu-miR-5123 mmu-miR-181b-5p mmu-miR-466a-5p mmu-miR-542-3p mmu-miR-683 mmu-miR-3089-5p mmu-miR-713 mmu-miR-712-5p mmu-miR-2183 mmu-miR-1843b-5p mmu-miR-200b-3p mmu-miR-466c-3p mmu-miR-149-5p mmu-miR-6951-5p mmu-miR-7042-3p mmu-miR-466j mmu-miR-6927-3p mmu-miR-665-3p mmu-miR-3110-5p mmu-miR-196a-5p mmu-miR-363-5p mmu-miR-3072-3p mmu-miR-16-5p mmu-miR-677-5p mmu-miR-155-5p
mmu-miR-876-3p mmu-miR-599 mmu-miR-466q mmu-miR-129-2-3p mmu-miR-3473a mmu-miR-466k mmu-let-7f-5p mmu-miR-362-5p mmu-miR-3086-3p mmu-miR-3967 mmu-miR-3082-5p mmu-miR-590-3p mmu-miR-323-5p mmu-miR-671-3p mmu-miR-5125 mmu-miR-101b-3p mmu-miR-186-5p mmu-miR-592-5p mmu-miR-344d-3p mmu-miR-103-3p mmu-miR-339-5p mmu-miR-3964 mmu-miR-484 mmu-let-7a-5p mmu-miR-543-3p
mmu-miR-1961 mmu-miR-181c-5p mmu-miR-760-5p mmu-miR-329-3p mmu-miR-758-3p mmu-miR-453 mmu-miR-210-3p mmu-miR-7a-5p mmu-miR-142a-5p mmu-miR-1927 mmu-miR-669c-3p mmu-miR-3470a mmu-miR-703 mmu-miR-3085-3p mmu-miR-26a-5p mmu-miR-3473c mmu-miR-194-5p mmu-miR-3057-5p mmu-miR-452-3p mmu-miR-3071-5p mmu-miR-29a-3p mmu-miR-190a-5p mmu-miR-23a-3p mmu-miR-141-3p mmu-miR-709
mmu-miR-669f-3p mmu-miR-10b-5p mmu-miR-1298-5p mmu-miR-466a-3p mmu-miR-3102-3p mmu-let-7g-5p mmu-miR-3109-3p mmu-miR-294-3p mmu-miR-1b-3p mmu-miR-140-5p mmu-miR-6945-3p mmu-miR-467g mmu-miR-490-5p mmu-miR-669m-5p mmu-miR-202-3p mmu-miR-466f-5p mmu-miR-882 mmu-miR-219a-5p mmu-miR-324-3p mmu-let-7d-5p mmu-miR-1896 mmu-miR-7b-5p mmu-miR-196b-5p mmu-miR-204-5p mmu-miR-668-3p
mmu-miR-34b-5p mmu-miR-295-5p mmu-miR-7035-3p mmu-miR-1897-5p mmu-miR-1192 mmu-miR-466p-3p mmu-miR-297a-5p mmu-miR-15a-5p mmu-miR-1929-5p mmu-miR-5119 mmu-miR-743a-3p mmu-miR-511-3p mmu-miR-3473d mmu-miR-3059-5p mmu-miR-664-3p mmu-miR-377-3p mmu-miR-3104-5p mmu-miR-1948-3p mmu-miR-1941-3p mmu-miR-181d-5p mmu-miR-434-3p mmu-miR-466m-5p mmu-miR-208a-3p mmu-miR-804 mmu-miR-706
mmu-miR-704 mmu-miR-3082-3p mmu-miR-291a-3p mmu-miR-7648-5p mmu-miR-297b-3p mmu-miR-5121 mmu-miR-185-5p mmu-miR-495-3p mmu-miR-221-3p mmu-miR-3078-5p mmu-miR-3963 mmu-miR-374c-5p mmu-miR-5114 mmu-miR-5098 mmu-miR-883a-5p mmu-miR-139-5p mmu-miR-129-5p mmu-miR-331-3p mmu-miR-1943-5p mmu-miR-98-5p mmu-miR-3087-3p mmu-miR-3098-3p mmu-miR-3067-5p mmu-miR-875-3p mmu-miR-7233-3p
mmu-miR-1199-5p mmu-miR-532-3p mmu-miR-19a-3p mmu-miR-3065-5p mmu-miR-296-3p mmu-miR-5101 mmu-miR-669m-3p mmu-miR-466e-3p mmu-miR-491-5p mmu-miR-343 mmu-miR-541-5p mmu-miR-345-3p mmu-miR-24-3p mmu-miR-7217-5p mmu-miR-672-3p mmu-miR-1912-3p mmu-miR-1198-5p mmu-miR-27b-3p mmu-miR-3470b mmu-miR-340-5p mmu-miR-134-5p mmu-miR-1903 mmu-miR-466b-3p mmu-miR-208b-3p mmu-miR-499-5p
mmu-miR-1187 mmu-miR-3572-3p mmu-miR-466i-3p mmu-miR-200a-3p mmu-miR-743b-3p mmu-miR-669h-5p mmu-miR-132-3p mmu-miR-497a-5p mmu-miR-133a-3p mmu-miR-1933-3p mmu-miR-466m-3p mmu-miR-466n-3p mmu-miR-674-5p mmu-miR-138-5p mmu-miR-335-3p mmu-miR-1955-5p mmu-miR-298-5p mmu-miR-136-5p mmu-miR-466d-3p mmu-miR-741-3p mmu-miR-654-3p mmu-miR-129-1-3p mmu-miR-466o-3p mmu-miR-290a-5p mmu-miR-15b-5p
mmu-miR-182-3p mmu-miR-486a-5p

microRNA set: brain development (GO:0007420)
